M16.25
Homo sapiens, BloodGen3 blood transcription modules

Module aggregate: A6
Method: co-expression across 16 blood transcriptome conditions

Genes (74):
INO80E, MBNL1, SRRT, WASH3P, SNAPC3, FGD2, MPHOSPH8, RBM10, ATAD1, RORA, ELMOD3, ZC3H4, ZCCHC9, ARID2, SMN1, LOC90379, RNF34, RPS27, ZNF654, CLK2, INO80, SPIN1, LOC440341, GSG1L, HCCS,
EIF4B, CAPRIN1, XPR1, UBXN4, INTS1, ODF2, LOC91561, RSRC2, CASP2, NT5DC1, APTX, HS.126245, HS.573264, MAP3K14, ASB3, C1orf52, PREPL, PDIK1L, SCYL3, TRAPPC12, FAM222B, USP48, POFUT1, LINC00467, C8orf76, RSBN1, ACLY,
C15orf40, SMARCAL1, VCF2, ZNF549, PRPF8, TBCD, CD1A, TLE1, LOC653344, CHD1, PWWP2B, UBE2D2, RBBP5, E2F6, LOC23117, CAMSAP1, MED23, INPP5F, VPS52, LOC613037, SLC35H1, ZSCAN26
